Organism: Homo sapiens
Source: Human Phenotype Ontology gene annotations

Genes with this phenotype in their diseases (1):
- SLC26A2 (solute carrier family 26 member 2): Atelosteogenesis type II (ORPHA:56304, occasional)

Phenotype: Facial midline hemangioma
Hemangioma, a benign tumor of the vascular endothelial cells, occurring in the midline region of the face.
Identifier: HP:0004664
Parent terms: is a Facial hemangioma
